# Long intergenic non-protein coding RNAs (LINC)

Organism: Homo sapiens
Source: HGNC gene groups

The HGNC defines long intergenic non-protein coding (LINC) RNAs as long non-coding RNA genes that do not overlap on either strand, or share a bidirectional promoter with, a protein coding gene and do not host either snoRNA or microRNA genes. These lincRNA genes are assigned the root symbol LINC# for 'long intergenic non-protein coding RNA' followed by a unique 5-digit number e.g. LINC00115.

Members (2379):
LINC02247, LINC02501, LINC02802, LINC02727, LINC02584, LINC02846, LINC01327, LINC00388, LINC01010, LINC01248, LINC00839, TEDAR, LINC01734, LINC00402, LINC02816, LINC02510, LINC02725, LINC02915, LINC02996, LINC01144, LINC02678, LINC03213, LINC02372, LINC01683, LINC02616,
LINC02093, LINC03212, LINC02508, LINC01533, LINC00373, LINC01643, LINC01397, LINC03100, LINC01520, LINC01235, LINC02078, LINC01220, LINC02739, LINC00661, LINC00880, LINC02989, LINC01882, LINC01378, LINC02984, LINC01637, LINC01162, LINC02743, LINC02386, LINC01541, LINC01895,
LINC00612, LINC02114, LINC02411, LINC02185, LINC02502, LINC02500, LINC01797, LINC02673, LINC00499, LINC01684, LINC02842, LINC01966, LINC01356, LINC03036, LINC01742, LINC02387, LINC01547, LINC01736, LINC02997, LINC02203, LINC00607, LINC01931, LINC03106, LINC03121, LINC02637,
LINC01808, LINC00665, LINC02893, LINC02814, LINC00592, LINC02438, LINC01721, LINC03138, LINC00618, LINC01980, LINC01605, LINC00686, LINC00965, LINC00589, LINC01581, LINC00593, LINC01489, LINC03125, LINC02945, LINC02439, LINC03214, LINC01479, LINC02621, LINC00562, LINC02880,
LINC01948, LINC01870, LINC00380, LINC02292, LINC01056, LINC01491, LINC02679, LINC00377, LINC01096, LINC00515, LINC02534, LINC02695, LINC03072, LINC00303, LINC03200, LINC01661, LINC02773, LINC03111, LINC02716, LINC01078, LINC00971, LINC01972, LINC02308, LINC03169, LINC02063,
LINC01609, LINC02325, LINC00563, LINC00430, LINC01152, LINC00294, LINC02890, LINC01884, LINC01648, LINC01888, LINC01903, LINC02018, LINC03054, LINC00629, LINC02129, LINC01232, LINC02028, LINC00555, LINC01937, LINC01433, LINC01671, LINC00363, LINC01435, LINC01996, LINC01919,
LINC00567, LINC02882, LINC00674, LINC02212, LINC00276, LINC02631, LINC00933, LINC02735, LINC03199, LINC02099, LINC00824, LINC02470, LINC01789, LINC01046, LINC02105, LINC01285, LINC01139, LINC00943, LINC02550, LINC01299, LINC00886, LINC02174, LINC00648, LINC02295, LINC02671,
LINC03162, LINC02674, LINC02342, LINC02545, LINC01550, LINC02402, LINC02189, LINC02111, LINC03006, LINC01691, LINC02513, LINC01967, LINC01138, LINC02213, LINC01606, LINC02680, LINC02031, LINC02662, LINC01823, LINC00615, LINC00517, LINC02251, LINC02041, LINC01944, LINC01854,
LINC02427, LINC02101, LINC02879, LINC00926, LINC02677, LINC02953, LINC02437, LINC01018, LINC02426, LINC03014, LINC02912, LINC02136, LINC00857, LINC02100, LINC01981, LINC01964, LINC00544, LINC01090, LINC03107, LINC01781, LINC03116, LINC01612, LINC01608, LINC01690, LINC03093,
LINC00489, LINC02895, LINC02562, LINC00305, LINC02228, LINC02922, LINC02974, LINC01878, LINC00437, LINC02554, LINC00446, LINC02936, LINC01352, LINC00301, LINC00400, LINC02429, LINC02188, LINC02010, LINC01411, LINC02859, LINC01209, LINC01176, LINC00900, LINC01422, LINC01079,
LINC02542, LINC00463, LINC00852, LINC01385, LINC00445, LINC01619, LINC02573, LINC01076, LINC00208, LINC02369, LINC00184, LINC00706, LINC02772, LINC02271, LINC02698, LINC00574, LINC01556, LINC02151, LINC02353, LINC02733, LINC02373, LINC01923, LINC01502, LINC01832, LINC01264,
LINC03171, LINC01396, LINC01591, LINC02779, LINC01337, LINC01772, LINC02322, LINC02995, LINC01787, LINC01836, LINC01085, LINC00507, LINC01447, LINC00165, LINC02937, LINC00910, LINC00529, LINC03001, LINC00853, LINC02261, LINC02326, LINC02788, LINC02580, LINC01951, LINC02167,
LINC02014, LINC00691, LINC02787, LINC01031, LINC00351, LINC01858, LINC03215, LINC01861, LINC02161, LINC02126, LINC00837, LINC02433, LINC01507, LINC00229, LINC02190, LINC01889, LINC03113, LINC00668, LINC01640, LINC02523, LINC01259, LINC02484, LINC01300, LINC01825, LINC00431,
LINC01331, LINC02860, LINC00112, LINC03158, LINC01072, LINC02366, LINC02209, LINC01201, LINC02872, LINC02076, LINC01698, LINC01711, LINC00324, LINC02443, LINC03165, LINC00710, LINC02231, LINC02549, LINC02321, LINC00613, LINC02310, LINC02597, LINC02466, LINC02132, LINC01372,
LINC02154, LINC01180, LINC01410, LINC01284, LINC02737, LINC02442, LINC02461, LINC01864, LINC01828, LINC01712, LINC00159, LINC01446, LINC01052, LINC01694, LINC02047, LINC01782, LINC01791, LINC03191, LINC01043, LINC02661, LINC03065, LINC02098, LINC01572, LINC00173, LINC02540,
LINC00879, LINC01822, LINC03103, LINC01276, LINC00539, LINC00659, LINC01147, LINC02250, LINC01525, LINC03105, LINC02919, LINC02269, LINC01345, LINC02667, LINC00205, LINC01800, LINC02606, LINC01627, LINC02850, LINC01971, LINC01943, LINC01873, LINC01561, LINC00254, LINC02908,
LINC00383, LINC01191, LINC03207, LINC02512, LINC02182, LINC03193, LINC02297, LINC02900, LINC02532, LINC02048, LINC03187, LINC01362, LINC01370, LINC02660, LINC02336, LINC00845, LINC02083, LINC01222, LINC03043, LINC00976, LINC02724, LINC03126, LINC03060, LINC01585, LINC03223,
LINC01875, LINC01153, LINC00652, LINC02811, LINC02683, LINC01829, LINC00626, LINC00851, LINC02260, SAILR, LINC02991, LINC02135, LINC01349, LINC01838, LINC01304, LINC01743, LINC01615, LINC02364, LINC01538, LINC02812, LINC03016, LINC01266, LINC03179, LINC02511, LINC02942,
LINC00689, LINC02080, LINC01326, LINC02728, LINC02659, LINC02339, LINC01689, LINC02612, LINC01241, LINC02896, LINC01301, LINC01798, LINC02156, LINC01998, LINC01821, LINC02422, LINC03137, LINC00343, LINC03144, LINC02385, LINC02503, LINC01649, LINC02870, LINC01970, LINC00705,
LINC02162, LINC02898, LINC01145, LINC02441, LINC00113, LINC03074, LINC00382, LINC01595, LINC01003, LINC02556, LINC02471, LINC02774, LINC01819, LINC02948, LINC02894, LINC01310, LINC01375, LINC02278, LINC01149, LINC02506, LINC02477, LINC02844, LINC03023, LINC02233, LINC01431,
LINC02367, LINC01537, LINC02820, LINC01843, LINC01554, LINC02666, LINC01795, LINC02935, LINC01471, LINC01994, LINC03194, LINC02267, LINC02227, LINC02328, LINC02687, LINC01521, LINC02454, LINC01603, LINC01429, LINC02702, LINC01545, LINC02176, LINC01472, LINC01703, LINC01428,
LINC02327, LINC02928, LINC01391, LINC02755, LINC01582, LINC00384, LINC03092, LINC02655, LINC01796, LINC02665, LINC03015, LINC02226, LINC02535, LINC00269, LINC02648, LINC00678, LINC02074, LINC02530, LINC02215, LINC01562, LINC00896, LINC01019, LINC00310, LINC03219, LINC01740,
LINC01098, LINC01548, LINC01546, LINC00994, LINC00362, LINC02930, LINC01395, LINC00862, LINC02857, LINC00863, LINC01151, LINC02239, LINC01625, LINC02160, LINC00954, LINC01100, LINC02886, LINC02715, LINC01231, LINC01338, LINC01058, LINC01305, LINC01461, LINC02830, LINC01055,
LINC02042, LINC03073, LINC01522, LINC01007, LINC01897, LINC01909, LINC02568, LINC01063, LINC02979, LINC02243, LINC02146, LINC02602, LINC02482, LINC02949, LINC02751, LINC02543, LINC02654, LINC01553, LINC01616, LINC02388, LINC01159, LINC02858, LINC01717, LINC01700, LINC03175,
LINC00327, LINC02463, LINC02192, LINC00850, LINC01597, LINC02838, LINC02656, LINC03163, LINC02961, LINC02449, LINC00957, LINC00701, LINC02458, LINC02983, LINC01756, LINC02301, LINC02150, LINC00581, LINC02643, LINC01668, LINC00391, LINC00111, LINC03216, LINC01776, LINC02106,
LINC02371, LINC00566, LINC00251, LINC00518, LINC00484, LINC00029, LINC02672, LINC03067, LINC01716, LINC01193, LINC00908, LINC00331, LINC03011, LINC02762, LINC01621, LINC00928, LINC03109, LINC02102, LINC00326, LINC02159, LINC02947, LINC00919, LINC00967, LINC02536, LINC01419,
LINC03088, LINC01983, LINC01881, LINC00993, LINC01760, LINC00355, LINC01275, LINC02401, LINC01340, LINC02558, LINC02465, LINC01592, LINC01157, LINC02614, LINC00972, LINC01470, LINC00621, LINC00368, LINC01794, LINC02425, LINC00869, LINC01252, LINC00491, LINC00393, LINC01287,
LINC02023, LINC03184, LINC02240, LINC00840, LINC01850, LINC02856, LINC00260, LINC01501, LINC01963, LINC02030, LINC00501, LINC01813, LINC01315, LINC01476, LINC01087, LINC01935, LINC01091, LINC02290, LINC03131, LINC02412, LINC02390, LINC00941, LINC01644, LINC01438, LINC02230,
LINC00671, LINC01741, LINC00349, LINC00226, LINC00474, LINC00467, LINC01730, LINC02833, LINC01892, LINC02050, LINC00682, LINC02478, LINC01133, LINC02300, LINC02651, LINC02594, LINC00624, LINC02073, LINC02038, LINC02311, LINC02218, LINC01956, LINC01392, LINC02487, LINC02210,
LINC00870, LINC02055, LINC02019, LINC02845, LINC01990, LINC03030, LINC01868, LINC02992, LINC01256, LINC01905, LINC01250, LINC02197, LINC02518, LINC02917, LINC01965, LINC01803, LINC02288, LINC00221, LINC02483, LINC02622, LINC00498, LINC01811, LINC02112, LINC00243, LINC03148,
LINC01532, LINC00641, LINC02057, LINC01020, LINC02004, LINC00322, LINC02902, LINC02692, LINC02808, LINC00477, LINC01659, LINC03079, LINC00482, LINC03056, LINC00877, LINC03094, LINC03077, LINC00635, LINC02091, LINC01942, LINC01936, LINC00332, LINC01831, LINC02684, LINC02941,
LINC00115, LINC00899, LINC01657, LINC01989, LINC00471, LINC00858, LINC02720, LINC00887, LINC01817, LINC02635, LINC02613, LINC02168, LINC03084, LINC02978, LINC01318, LINC01624, LINC02346, LINC01849, LINC01594, LINC00964, LINC02598, LINC02547, LINC01036, LINC02058, LINC00955,
LINC01023, LINC02987, LINC00673, LINC00588, LINC03040, LINC03029, LINC01218, LINC02304, LINC02293, LINC02457, LINC00558, LINC02169, LINC03071, LINC00992, LINC02885, LINC01262, LINC02763, LINC02721, LINC02299, LINC02805, LINC03183, LINC01186, LINC02529, LINC03188, LINC02784,
LINC02171, LINC02416, LINC02133, LINC00376, LINC00459, LINC00987, LINC00999, LINC03017, LINC00958, LINC02647, LINC03018, LINC00619, LINC03078, LINC01593, LINC00311, LINC02026, LINC02970, LINC02368, LINC02382, LINC01389, LINC01777, LINC03086, LINC00583, LINC03152, LINC01194,
LINC02285, LINC00882, LINC00161, LINC02447, LINC02244, LINC02037, LINC02359, LINC01596, LINC02207, LINC01094, LINC03170, LINC02824, LINC00297, LINC02492, LINC03140, LINC00244, LINC01519, LINC03225, LINC02765, LINC02196, LINC02615, LINC02164, LINC01164, LINC02754, LINC01054,
LINC02409, LINC02052, LINC03097, LINC02377, LINC02517, LINC01880, LINC02011, LINC01997, LINC02128, LINC01350, LINC02079, LINC01068, LINC02617, LINC00410, LINC00677, LINC01404, LINC01456, LINC02287, LINC02675, LINC00426, LINC02878, LINC01160, LINC02376, LINC01028, LINC00628,
LINC02888, LINC02199, LINC00330, LINC00375, LINC03154, LINC02742, LINC02069, LINC03025, LINC00927, LINC02356, LINC01449, LINC01620, LINC00339, LINC00237, LINC02444, LINC02604, LINC01728, LINC01355, LINC02740, LINC01106, LINC01022, LINC01423, LINC02887, LINC00681, LINC00575,
LINC02223, LINC00543, LINC02039, LINC02690, LINC01440, LINC01617, LINC02981, LINC02034, LINC01610, LINC02347, LINC02943, LINC02719, LINC03027, LINC02968, LINC00939, LINC01523, LINC02557, LINC02591, LINC01986, LINC02700, LINC01738, LINC03041, LINC02600, LINC00106, LINC03195,
LINC02869, LINC02104, LINC02982, LINC02194, LINC01049, LINC01001, LINC02781, LINC00578, LINC01339, LINC01676, LINC00693, LINC02874, LINC01834, LINC01177, LINC02324, LINC03008, LINC02494, LINC02280, LINC02318, LINC02749, LINC01203, LINC03139, LINC00538, LINC02434, LINC00667,
LINC03204, LINC00656, LINC01770, LINC00265, LINC01333, LINC03156, LINC01477, LINC02769, LINC02142, LINC01753, LINC02381, LINC01205, LINC02144, LINC01530, LINC02489, LINC00708, LINC01924, LINC01080, LINC02317, LINC01786, LINC01531, LINC01583, LINC02759, LINC01363, LINC02736,
LINC00662, LINC00434, LINC00534, LINC02225, LINC00207, LINC02423, LINC03143, LINC02809, LINC01505, LINC01686, LINC02565, LINC01030, LINC02569, LINC02249, LINC01465, LINC00379, LINC02620, LINC00871, LINC03035, LINC01053, LINC02567, LINC01958, LINC00319, LINC01939, LINC00374,
LINC01725, LINC02286, LINC01664, LINC01749, LINC02071, LINC01564, LINC02537, LINC02462, LINC01280, LINC02334, LINC01893, LINC02273, LINC02960, LINC00158, LINC02002, LINC01498, LINC02682, LINC01415, LINC01012, LINC02734, LINC01493, LINC02527, LINC01898, LINC02658, LINC00486,
LINC02448, LINC01590, LINC03182, LINC01445, LINC02090, LINC02636, LINC01342, LINC00487, LINC01571, LINC01761, LINC03066, LINC01766, LINC03052, LINC01886, LINC00390, LINC03075, LINC00597, LINC02296, LINC02410, LINC03085, LINC00473, LINC02375, LINC01646, LINC01269, LINC03197,
LINC01852, LINC00609, LINC00336, LINC00239, LINC02934, LINC00328, LINC03157, LINC00923, LINC01398, LINC01732, LINC02468, LINC00557, LINC01217, LINC02971, LINC01444, LINC01061, LINC02980, LINC02413, LINC02521, LINC02653, LINC03173, LINC01707, LINC01195, LINC01914, LINC00366,
LINC01387, LINC02268, LINC01048, LINC02505, LINC02533, LINC01451, LINC00307, LINC01927, LINC01968, LINC02959, LINC00492, LINC02741, LINC01778, LINC01347, LINC02274, LINC01867, LINC01038, LINC01518, LINC01127, LINC00528, LINC03196, LINC02644, LINC02316, LINC01678, LINC01455,
LINC02828, LINC02986, LINC00598, LINC01566, LINC01082, LINC02149, LINC02054, LINC02331, LINC02200, LINC00526, LINC03133, LINC01448, LINC01173, LINC02718, LINC01416, LINC01116, LINC02832, LINC02329, LINC02795, LINC02070, LINC01622, LINC01677, LINC01900, LINC00587, LINC03104,
LINC01166, LINC00308, LINC01104, LINC01426, LINC02350, LINC00114, LINC03009, LINC01353, LINC03024, LINC01517, LINC01941, LINC01441, LINC01322, LINC02955, LINC03226, LINC00921, LINC00540, LINC02546, LINC03082, LINC02338, LINC01478, LINC02865, LINC00052, LINC01599, LINC02064,
LINC00415, LINC00838, LINC02570, LINC00970, LINC01954, LINC02255, LINC03004, LINC00547, LINC00640, LINC01993, LINC03227, LINC01674, LINC00408, LINC01239, LINC02822, LINC01767, LINC01033, LINC02525, LINC02370, LINC00881, LINC03185, LINC01780, LINC01148, LINC03019, LINC00938,
LINC03198, LINC02607, LINC03160, LINC01443, LINC01763, LINC01804, LINC01399, LINC03039, LINC01179, LINC02180, LINC00488, LINC01701, LINC00973, LINC01044, LINC02140, LINC03050, LINC02262, LINC01140, LINC01957, LINC01206, LINC02623, LINC00622, LINC00448, LINC01719, LINC01234,
LINC00664, LINC02577, LINC02330, LINC02027, LINC01226, LINC01377, LINC02082, LINC01842, LINC03058, LINC01070, LINC03012, LINC00210, LINC01837, LINC02281, LINC02460, LINC02973, LINC01361, LINC01496, LINC02343, LINC03053, LINC01623, LINC02256, LINC02421, LINC02926, LINC02652,
LINC00608, LINC02827, LINC02571, LINC01638, LINC03135, LINC02697, LINC01388, LINC01910, LINC02229, LINC02639, LINC01915, LINC01015, LINC01580, LINC00630, LINC03205, LINC00280, LINC02459, LINC02699, LINC02619, LINC02601, LINC02067, LINC00696, LINC02939, LINC01695, LINC01487,
LINC00602, LINC02362, LINC02710, LINC02283, LINC01565, LINC01365, LINC03174, LINC02479, LINC02394, LINC02017, LINC01826, LINC02611, LINC02415, LINC01214, LINC02358, LINC02646, LINC01722, LINC01656, LINC01758, LINC01950, LINC01613, LINC02242, LINC01213, LINC01699, LINC02884,
LINC00392, LINC00639, LINC02178, LINC01928, LINC02889, LINC01913, LINC02051, LINC02642, LINC02771, LINC02758, LINC00279, LINC01221, LINC02323, LINC02282, LINC02840, LINC00506, LINC01208, LINC02186, LINC01291, LINC00548, LINC00398, LINC00479, LINC00842, LINC03007, LINC01484,
LINC01739, LINC00571, LINC02757, LINC02383, LINC02408, LINC00605, LINC02481, LINC00649, LINC01840, LINC01123, LINC01859, LINC02704, LINC02265, LINC02576, LINC00904, LINC01486, LINC01224, LINC01696, LINC01746, LINC01706, LINC01254, LINC01270, LINC01899, LINC02938, LINC02723,
LINC02143, LINC00595, LINC00475, LINC03034, LINC02843, LINC02574, LINC02303, LINC03166, LINC02184, LINC01115, LINC01611, LINC01037, LINC02072, LINC02307, LINC01117, LINC02211, LINC00519, LINC02349, LINC01483, LINC00690, LINC01141, LINC00564, LINC03099, LINC01524, LINC02507,
LINC02456, LINC02077, LINC02319, LINC01920, LINC01720, LINC01768, LINC01979, LINC03032, LINC02579, LINC00685, LINC01128, LINC00396, LINC01317, LINC02374, LINC02775, LINC01069, LINC02778, LINC00572, LINC01818, LINC02120, LINC01297, LINC00642, LINC01681, LINC01099, LINC02871,
LINC00424, LINC02817, LINC02627, LINC00644, LINC01192, LINC02897, LINC00940, LINC02551, LINC02552, LINC02354, LINC02985, LINC01809, LINC01000, LINC02767, LINC01181, LINC02012, LINC02916, LINC01267, LINC01198, LINC00397, LINC03042, LINC01243, LINC02380, LINC01607, LINC02686,
LINC01955, LINC02883, LINC02315, LINC02237, LINC00606, LINC02021, LINC00353, LINC01634, LINC01672, LINC01752, LINC01907, LINC02553, LINC03181, LINC00636, LINC03159, LINC02864, LINC01587, LINC02835, LINC00550, LINC00604, LINC01584, LINC03055, LINC01930, LINC01555, LINC01929,
LINC01665, LINC01629, LINC01050, LINC01618, LINC02491, LINC02125, LINC00411, LINC00333, LINC03022, LINC01142, LINC03202, LINC02951, LINC02873, LINC02118, LINC01735, LINC02266, LINC00907, LINC02780, LINC02131, LINC01887, LINC02049, LINC03164, LINC01816, LINC02629, LINC03134,
LINC01670, LINC03208, LINC00440, LINC02663, LINC02396, LINC02473, LINC01667, LINC00316, LINC01827, LINC01344, LINC02475, LINC01480, LINC01366, LINC01654, LINC00989, LINC00513, LINC00924, LINC02345, LINC03136, LINC02732, LINC01978, LINC00536, LINC02179, LINC01839, LINC02538,
LINC02794, LINC02275, LINC01307, LINC01414, LINC01119, LINC01182, LINC02348, LINC02950, LINC02668, LINC02033, LINC02202, LINC00865, LINC03122, LINC02578, LINC02854, LINC00261, LINC03033, LINC00428, LINC03089, LINC00700, LINC02918, LINC03217, LINC02445, LINC02748, LINC02519,
LINC02166, LINC02681, LINC02649, LINC02066, LINC02729, LINC00359, LINC01588, LINC02238, LINC02040, LINC01807, LINC02905, LINC00901, LINC00645, LINC01755, LINC02490, LINC02722, LINC01348, LINC02399, LINC01170, LINC00189, LINC02640, LINC01077, LINC03026, LINC03076, LINC00561,
LINC01258, LINC03218, LINC01600, LINC00945, LINC01833, LINC00523, LINC02305, LINC02276, LINC01495, LINC01784, LINC02914, LINC01497, LINC02291, LINC01504, LINC00395, LINC02397, LINC02157, LINC02641, LINC00102, LINC00504, LINC00235, LINC00051, LINC02504, LINC03090, LINC03201,
LINC01985, LINC02134, LINC02593, LINC00963, LINC00469, LINC01960, LINC01169, LINC02730, LINC02875, LINC02909, LINC02976, LINC02752, LINC00460, LINC02003, LINC02731, LINC01402, LINC01635, LINC02272, LINC01961, LINC02264, LINC03203, LINC01364, LINC00358, LINC03142, LINC02766,
LINC00313, LINC02705, LINC00942, LINC02005, LINC01779, LINC02270, LINC01774, LINC01165, LINC01204, LINC01751, LINC01933, LINC01601, LINC02219, LINC02923, LINC03221, LINC01737, LINC02245, LINC01790, LINC01143, LINC01916, LINC03091, LINC02848, LINC03210, LINC02087, LINC02109,
LINC02355, LINC01442, LINC02024, LINC02259, LINC01126, LINC01227, LINC02121, LINC02998, LINC02853, LINC01673, LINC01865, LINC01845, LINC00906, LINC03224, LINC01987, LINC02670, LINC01544, LINC00421, LINC00892, LINC00556, LINC02248, LINC02726, LINC02009, LINC00485, LINC01846,
LINC00680, LINC02967, LINC01039, LINC02847, LINC02221, LINC03083, LINC02417, LINC03124, LINC02790, LINC02862, LINC01485, LINC03013, LINC02688, LINC01492, LINC02430, LINC02708, LINC03167, LINC02183, LINC00028, LINC02801, LINC00937, LINC03211, LINC02866, LINC01088, LINC00841,
LINC02352, LINC01563, LINC01278, LINC02925, LINC03108, LINC01975, LINC01866, LINC00240, LINC02103, LINC00508, LINC01535, LINC02669, LINC02633, LINC01412, LINC02777, LINC00930, LINC02235, LINC00920, LINC01430, LINC01257, LINC01645, LINC02841, LINC01067, LINC01249, LINC02431,
LINC00658, LINC00702, LINC03064, LINC02404, LINC01189, LINC02541, LINC00868, LINC01255, LINC01559, LINC03003, LINC02084, LINC01926, LINC02015, LINC03189, LINC01473, LINC02191, LINC01765, LINC03000, LINC02964, LINC02119, LINC02548, LINC02476, LINC03168, LINC02173, LINC01675,
LINC00663, LINC00917, LINC02485, LINC02122, LINC02509, LINC02706, LINC02045, LINC02783, LINC00367, LINC01569, LINC01075, LINC02428, LINC00348, LINC02147, LINC03059, LINC00847, LINC01709, LINC02813, LINC02712, LINC02800, LINC02899, LINC02232, LINC01134, LINC02993, LINC01482,
LINC01312, LINC02035, LINC03098, LINC00511, LINC02782, LINC02453, LINC00603, LINC02632, LINC01210, LINC01309, LINC00242, LINC00364, LINC03068, LINC00582, LINC02152, LINC01120, LINC01121, LINC02599, LINC02626, LINC01647, LINC02701, LINC01132, LINC03209, LINC01289, LINC01047,
LINC02053, LINC01393, LINC02145, LINC02563, LINC01991, LINC01982, LINC00944, LINC00370, LINC03146, LINC02497, LINC01785, LINC02575, LINC02703, LINC01718, LINC01885, LINC01628, LINC02793, LINC02496, LINC02676, LINC03117, LINC00345, LINC00427, LINC00520, LINC00596, LINC01973,
LINC02395, LINC00601, LINC02086, LINC01424, LINC01853, LINC02694, LINC01692, LINC02539, LINC02561, LINC00502, LINC02933, LINC00200, LINC02075, LINC02994, LINC01947, LINC02006, LINC02252, LINC03010, LINC02025, LINC03206, LINC01539, LINC00709, LINC01035, LINC02944, LINC01896,
LINC02115, LINC01432, LINC01034, LINC01733, LINC01543, LINC02097, LINC02946, LINC02065, LINC02450, LINC02253, LINC01101, LINC00174, LINC02685, LINC01273, LINC01229, LINC02379, LINC01450, LINC01579, LINC02113, LINC02524, LINC00433, LINC00836, LINC02214, LINC00533, LINC01324,
LINC02016, LINC03070, LINC02020, LINC02452, LINC01359, LINC00457, LINC01908, LINC00315, LINC02988, LINC00670, LINC01124, LINC02365, LINC01589, LINC01810, LINC00423, LINC02089, LINC02455, LINC01702, LINC01626, LINC01847, LINC02940, LINC01288, LINC03062, LINC00462, LINC00996,
LINC01102, LINC00895, LINC02398, LINC01812, LINC00494, LINC02403, LINC00458, LINC02464, LINC02306, LINC01602, LINC02603, LINC01890, LINC01247, LINC02220, LINC00466, LINC00861, LINC02645, LINC00312, LINC01815, LINC00399, LINC01118, LINC00951, LINC01757, LINC02432, LINC01883,
LINC02127, LINC01851, LINC00844, LINC01005, LINC01551, LINC02877, LINC02153, LINC01066, LINC01650, LINC00554, LINC01805, LINC02605, LINC01894, LINC03102, LINC02298, LINC01614, LINC00163, LINC02693, LINC01872, LINC01904, LINC02818, LINC02750, LINC02022, LINC02320, LINC00676,
LINC01093, LINC03190, LINC02088, LINC02761, LINC02123, LINC01108, LINC02480, LINC02046, LINC01011, LINC03020, LINC00334, LINC00885, LINC01992, ROSSALIND, LINC01792, LINC03096, LINC01013, LINC02610, LINC02920, LINC01089, LINC02965, LINC00314, LINC01934, LINC00222, LINC02277,
LINC01381, LINC02572, LINC01877, LINC02764, LINC01802, LINC02826, LINC01400, LINC02279, LINC01713, LINC01801, LINC03047, LINC02746, LINC00911, LINC02236, LINC02181, LINC01460, LINC03222, LINC01427, LINC00160, LINC02043, LINC00698, LINC03051, LINC01714, LINC03028, LINC00412,
LINC02522, LINC01988, LINC02566, LINC02389, LINC02420, LINC01202, LINC02446, LINC02803, LINC01065, LINC00856, LINC02406, LINC00442, LINC01425, LINC02138, LINC03031, LINC02839, LINC02208, LINC02609, LINC01841, LINC02881, LINC01856, LINC03149, LINC01917, LINC01906, LINC02927,
LINC02559, LINC01567, LINC03057, LINC02596, LINC02711, LINC01475, LINC01467, LINC01762, LINC02108, LINC01710, LINC01303, LINC02436, LINC01630, LINC01233, LINC01724, LINC01871, LINC01953, LINC02337, LINC02714, LINC01163, LINC03161, LINC02148, LINC02514, LINC02791, LINC00342,
LINC01976, LINC02520, LINC02172, LINC00654, LINC02141, LINC02217, LINC01282, LINC02589, LINC02966, LINC02094, LINC00320, LINC01242, LINC01708, LINC01386, LINC01168, LINC02117, LINC01773, LINC02792, LINC02418, LINC02555, LINC00452, LINC01830, LINC00905, LINC01418, LINC02096,
LINC02309, LINC02515, LINC01863, LINC02241, LINC00347, LINC03114, LINC01748, LINC02357, LINC02472, LINC01685, LINC00273, LINC01002, LINC03005, LINC02753, LINC03044, LINC01651, LINC03101, LINC00570, LINC01682, LINC01277, LINC01290, LINC02405, LINC03220, LINC02707, LINC00559,
LINC02819, LINC01500, LINC02745, LINC02469, LINC02770, LINC02836, LINC02008, LINC01271, LINC03150, LINC03130, LINC02116, LINC01641, LINC03021, LINC02630, LINC03002, LINC02499, LINC02796, LINC01216, LINC00632, LINC01109, LINC01911, LINC01499, LINC01932, LINC02891, LINC01940,
LINC02344, LINC01912, LINC02823, LINC02137, LINC03046, LINC01938, LINC00299, LINC02789, LINC02392, LINC02498, LINC01488, LINC01697, LINC03112, LINC00272, LINC02526, LINC01666, LINC01783, LINC01187, LINC03095, LINC01095, LINC01788, LINC00898, LINC00387, LINC01874, LINC02786,
LINC02834, LINC02313, LINC00354, LINC01150, LINC02351, LINC02341, LINC02906, LINC01515, LINC02516, LINC02924, LINC03155, LINC02713, LINC01413, LINC01745, LINC00524, LINC02258, LINC02977, LINC00537, LINC02608, LINC01747, LINC01586, LINC02059, LINC02583, LINC02825, LINC01346,
LINC00472, LINC02419, LINC01341, LINC02378, LINC01633, LINC02400, LINC01945, LINC03123, LINC01949, LINC02760, LINC01806, LINC02863, LINC01726, LINC03110, LINC01891, LINC02829, LINC00692, LINC02440, LINC03151, LINC02911, LINC01922, LINC00977, LINC00934, LINC02263, LINC02956,
LINC03141, LINC02963, LINC00552, LINC02032, LINC01311, LINC02198, LINC01506, LINC02493, LINC02216, LINC01824, LINC01097, LINC02384, LINC02709, LINC01570, LINC01320, LINC01754, LINC02029, LINC02289, LINC01103, LINC01246, LINC02175, LINC02204, LINC00687, LINC00929, LINC00404,
LINC01946, LINC02929, LINC02560, LINC01688, LINC01354, LINC01409, LINC02474, LINC02952, LINC02806, LINC02689, LINC00922, LINC00092, LINC02312, LINC01632, LINC02335, LINC01680, LINC03177, LINC03178, LINC02139, LINC02931, LINC01016, LINC00620, LINC01508, LINC01074, LINC00378,
LINC01727, LINC00903, LINC00623, LINC03048, LINC02650, LINC02314, LINC01360, LINC01925, LINC01639, LINC02284, LINC02628, LINC01512, LINC01744, LINC01962, LINC01514, LINC01283, LINC02124, LINC00960, LINC02624, LINC02092, LINC03172, LINC02717, LINC01122, LINC01376, LINC02932,
LINC02957, LINC01723, LINC02294, LINC02768, LINC01560, LINC01509, LINC02582, LINC00216, LINC02044, LINC02013, LINC00365, LINC01977, LINC03153, LINC02333, LINC02821, LINC02903, LINC02564, LINC01111, LINC01237, LINC01999, LINC02999, LINC02799, LINC01679, LINC01902, LINC02958,
LINC02201, LINC00352, LINC00891, LINC02195, LINC01281, LINC02393, LINC02664, LINC01511, LINC02177, LINC00278, LINC01265, LINC02332, LINC03129, LINC02691, LINC00323, LINC00867, LINC01653, LINC02913, LINC01526, LINC02810, LINC02744, LINC01820, LINC01014, LINC02130, LINC02165,
LINC03228, LINC01901, LINC01750, LINC02424, LINC02435, LINC00525, LINC02068, LINC01219, LINC03080, LINC02414, LINC02747, LINC02868, LINC01107, LINC00616, LINC02360, LINC00304, LINC01704, LINC01436, LINC03180, LINC00968, LINC01343, LINC01474, LINC02363, LINC01503, LINC02798,
LINC03145, LINC01516, LINC01040, LINC01060, LINC02907, LINC03147, LINC02831, LINC00454, LINC00293, LINC01490, LINC02837, LINC02107, LINC01775, LINC00703, LINC00385, LINC02855, LINC02954, LINC02625, LINC02585, LINC01215, LINC02901, LINC02361, LINC02587, LINC02391, LINC01687,
LINC01848, LINC03037, LINC00317, LINC00974, LINC01574, LINC00309, LINC02061, LINC00997, LINC02531, LINC00456, LINC01527, LINC02205, LINC02972, LINC01549, LINC01876, LINC00470, LINC01029, LINC01228, LINC01081, LINC02000, LINC00290, LINC02222, LINC01705, LINC02756, LINC03176,
LINC02852, LINC02975, LINC01298, LINC02849

Identifier: HGNC group 1986
Parent terms: subgroup of Long non-coding RNAs
